GO term: positive regulation of selenocysteine incorporation
Species: Rattus norvegicus
Database: Gene Ontology annotations
Description: Any process that activates or increases the frequency, rate or extent of selenocysteine incorporation.
Identifier: GO:1904571
Synonyms: up regulation of selenocysteine incorporation; up-regulation of selenocysteine incorporation; upregulation of selenocysteine incorporation
Parent terms: is a positive regulation of translational elongation; is a regulation of selenocysteine incorporation
Regulates: positively regulates selenocysteine incorporation
Aspect: biological process
Evidence codes: IDA direct assay

Genes annotated directly (1):
- Secisbp2 (SECIS binding protein 2): involved in, IDA PMID:15821744
